# ZNF180 (zinc finger protein 180)

Organism: Homo sapiens
Source: ChEA3 tissue library, fibroblast
Content: genes co-expressed with the factor in samples of this tissue

Co-expressed genes (300):
OR7E39P, RP5-1068B5.1, PFKFB1, OR7E43P, HOATZ, RP11-244F12.1, PIAS1, DAPL1, KCNH6, RPS24P8, SLC9B1, LDHBP1, EPHA10, GPR132, RP11-346D6.4, CAPNS2, SKP1P1, SCN3B, CFAP418, EXPH5, RP11-758N13.3, PRMT8, RP11-52B19.10, RPL31P2, RP13-383K5.4,
RP3-393P12.1, ETFA, CDKL5, LRRC46, QTRT1, KCTD9P2, C6orf141, KCTD9P4, SFMBT1, SKAP2, TTBK2, ZBTB8B, CYP17A1, MTCO3P21, CLDN22, RP11-234N17.1, NDUFS6, BNIPL, POLM, GSTM1, AIRE, CHEK1, RP11-486A14.1, PDCD7, NPHS1,
RPL12P10, ALG1L9P, NCCRP1, MAB21L3, LRG1, ZNF594, TBX6, CC2D1A, STKLD1, MED31, RPL12P17, C1orf210, NR5A2, TSLIG2, ZNF548, CCL22, ACAD8, RPS24P6, ZNF521, ZNF764, CFAP299, AC063976.7, ITGAL, GPAM, APTX,
IL10, IQCN, C5AR1, RP11-941H19.2, HSPBAP1, RSPH3, SPC25, IFT22, RP1-283E3.4, GRM6, ATP7B, UBE2K, KIR3DX1, PDHX, BCAS1, MILR1, MGC2752, SPSB4, GPR12, FUT1, SEPTIN9, PAQR6, RPS25, RAD1, UPK1B,
MYOZ3, SLC7A13, GS1-309P15.4, RAPGEFL1, RP11-58E21.1, RP11-805L22.2, NDUFB5, GARIN2, ZNF470, ING1, SPMIP8, CCDC144CP, PCDHB11, PPIL3, ARID4B, KCTD18, ZIK1P1, LACTB, TLCD5, SLC13A5, G6PC2, CTB-50L17.14, SPRING1, FN3K, ZNF747,
FBXO24, SNX29P2, CACNG3, BTBD18, CYP8B1, BEX3, MFSD2B, TTLL2, CCDC163, SNX31, RABEP2, RP11-3D23.1, RP11-416L21.1, RAB40C, NADK2, RP11-492M23.2, MARCHF7, ZNF154, CYBC1, TYW3, RP11-531F16.3, CEP43, NKTR, SNAPC5, MPIG6B,
EPM2AIP1, NKAPP1, ZNF844, TRIM68, CNKSR3, WWC1, FRG2, MTRFR, PSME3, ATAD5, NIP7, BHMT, SNRPFP1, GTF2IP11, ISLR2, CNPY4, VAX1, STAC2, RPL21P119, AC129778.2, WNT9B, PARD6G, ZNF641, USP47, RPL7P41,
GP2, ZNF766, PDE12, DHODH, ZNF366, TARS2, FBXO45, EFHB, GRAMD2A, RP11-308D16.2, SLC24A5, GNG7, VSTM2A, PDP2, SNRPF, SPIDR, CCDC88B, CALN1, ART3, SLAMF6, SENP7, ZMYND10, TOR1A, MCUR1, KLF17,
SLC52A2, RPL10P3, BMAL2, UBXN11, RP11-467J12.4, SLC47A1, BTNL9, CXCR2, UBAP1L, TMC8, SEC14L4, A2ML1, SPATA1, EFCAB11, FBXO43, WDR5B, LA16C-431H6.6, MRPS33, RPS6KL1, ZNF215, ZNF321P, EXOC6, CASP6, TRPM3, GBA2,
EXOC3L2, TMEM268, SEC14L3, ECT2L, ZNF233, PLEKHH1, DDO, ENAM, CRYZL1, RP11-475C16.1, DRC8, OLAH, LRWD1, EFCAB10, SLC28A2, GPX6, ANAPC7, SPACA6, ZNF2, ATP1B3, GRIN3B, KCNJ8, CTCFL, ZNF714, ADRB3,
AC008565.1, CCDC27, BIRC3, GTF2IP1, NLRP11, AP000275.65, CTNNBL1, CMB9-22P13.1, ANKAR, NUP58, ZNF207, NUDT16L1, UNC13C, CTD-2124B8.2, RP11-248J23.5, CDC37L1, FCRL2, AL353898.1, RP11-819M15.2, TMEM220, SDR42E1, FAM161A, GOLGA7B, ZNF713, LPAR3,
CRIPTO3, MAPT, FTH1P4, SULT2A1, FAM9C, RP11-362F19.2, THUMPD2, BRI3BP, TSEN15, PPP5D1P, AC074019.2, MCF2L2, GABPB2, CSMD3, ZNG1C, EIF1AX, ATG9B, RBM17, TMEM245, DMAC2L, VCF1, SLC30A4, ZNF91, ANKRD30BP2, TRPM8
